# FOXP4 (forkhead box P4)

Organism: Homo sapiens
Source: ChEA3 tissue library, muscle
Content: genes co-expressed with the factor in samples of this tissue

Co-expressed genes (300):
EFNA2, ELFN1, VANGL2, SP6, HIC2, SYNGAP1, RNF44, MEX3A, TMEFF1, DSC2, CPSF1, PBX2, RAI1, DLG4, PRMT2IP, FIGNL2, KIF26A, LIMD2, CBX2, NINL, SSBP3, SHC2, C20orf96, IGLON5, MACROH2A2,
EFNA3, MDFI, CELSR3, DSG2, PHF21B, ENTREP2, RCOR2, SF3A2, PACS1, SALL2, PAK4, ZMIZ1, HTR1E, FOXA3, IGF2BP1, SRC, FGD1, ATXN2L, CMTM3, NYAP1, ARID3A, SALL4, EFNA4, LPAR2, TSPAN18,
TLX1, MGAT3, BCL9, MCHR1, SH3BP1, CDC42BPG, JPH3, EFNB1, NME4, TGIF2, KHDRBS1, WDR86, ZCCHC3, SERPINB9, ZNF467, CRHBP, LRRC75B, SEMA4B, DMRTC1, XRCC1, MARCKSL1, HNRNPA0, UNC5C, STRN4, IGDCC3,
FAM163B, UNC5A, LINGO1, SPINDOC, TRIM28, SLC25A6, SMO, ERF, PLPPR3, NHSL3, MEIS3P2, TUBB2B, KCNQ2, BMF, NOL4L, KDR, ADGRL1, DCAF7, EBF4, ISYNA1, SOX12, FAM171A1, TCF3, PATZ1, ARID1A,
MDK, TTYH3, LLGL1, BAZ2A, FREM1, ATN1, NT5DC2, NELFA, TCF7L1, ZBTB12, BAMBI, SULT4A1, PHF24, CYP26A1, BIK, HAPLN4, ARHGEF16, PHC1, BCORL1, PLPPR5, HAND1, KCNMB4, HNRNPUL1, FSCN1, DDX41,
DMRTC1B, B4GALNT4, FBN3, F2RL1, AP2A2, MTA1, SEPTIN6, SSC4D, TEAD3, PCGF2, TRIM71, GRIN2D, NISCH, GAD1, AL034550.1, CCNJL, CPXM1, DLL3, PTH1R, ITM2C, SINHCAF, ZNF384, SALL3, PI4KAP2, CHSY1,
SELENOV, LEF1, BAHCC1, DVL3, DIPK1B, TMEM88, TEAD2, BARX1, KHSRP, FBXL19, PLCG1, COL4A6, LTB, KIF5C, EPOR, UNC119, RAVER1, CERS4, ZMYM3, SMARCA4, STRA6, BRSK1, GNAS, ARID3B, NSMF,
GFRA3, ZFP36L1, KDELR1, IGF2BP2, MPP2, BHLHE23, CRB2, PRRC2B, VSIG10L, SMARCB1, KDM5B, DNMT3B, RPP25, ESPN, USP11, RPS6KA1, VPS37D, POM121C, C8orf58, GNG8, PHF13, POLDIP3, PRRC2A, BSG, ALOX15,
GRIN3B, LSR, C1orf226, EFNB3, GUCA1A, SAMD4B, ISM2, TMEM125, NIPSNAP1, ELAVL1, TLNRD1, TTLL4, NYNRIN, CNOT3, CSK, LDB1, SORD, GNB2, ATXN7L3, MRTFA, FOXO3B, APBA2, LEMD1, CENPVL1, RP11-141O19.1,
NECTIN2, GALNT8, PRKCZ, LIN28A, NUAK2, TVP23C-CDRT4, EPHB2, EFNA1, ASIC2, SLC27A3, CLSTN3, GIT1, SMARCD1, ZDHHC18, DACT1, CDH24, HSD17B14, MAML3, ZNF697, FZD2, SUPT5H, PRKD2, PTOV1, RALGDS, LRFN1,
SUFU, BCAR1, BLMH, ZIC3, SPTBN2, POM121, TLE3, MTA3, CYTH2, PTPRD, ZSWIM4, CAMSAP3, LRRC3, EPOP, ARHGEF17, CDH10, EPO, ACVR1B, RHOT2, TSC22D4, PRR35, KCTD15, OPRL1, EVX2, F7,
SLC22A17, RYBP, SPPL3, SACK1H, ARHGAP39, C2CD4C, DUSP15, ZNF48, MLLT1, LRCH4, DISP3, NID2, CBARP, COQ8B, CHERP, GATA6, LARP1, SLC2A1, PAFAH1B3, NUDT10, LRRC4B, MSANTD3-TMEFF1, C2orf72, TLE6, SALL1
